Kinase: FGFR4 (fibroblast growth factor receptor 4)
Species: Homo sapiens
Database: KEA3, Cheng.PPI library
Content: binding partners compiled by Cheng and colleagues

Interacting proteins (17):
FGF6, PLCG1, FGF17, FGF18, FGF1, CDH2, STAT3, FGF4, STAT1, FGF7, EPHA4, FGF8, FGF9, FGF5, FGF19, FGF3, FGF2
